ABalpaaap
Caenorhabditis elegans, WormBase anatomy annotations

embryonic cell

Identifier: WBbt:0005850
Parent terms: is a embryonic cell

Genes expressed here (7):
- egl-18 (Putative transcription factor egl-18): WBPaper00004833
- elt-6 (Transcription factor elt-6): WBPaper00040986; WBPaper00004833
- hcp-3 (Histone H3-like centromeric protein hcp-3): uncertain, WBPaper00005281
- hlh-2 (Helix-loop-helix protein hlh-2): WBPaper00002826
- nhr-2 (Nuclear hormone receptor family member nhr-2): uncertain, WBPaper00002779
- pes-1 (Forkhead box protein pes-1): WBPaper00001926
- pha-4 (Defective pharyngeal development protein 4): WBPaper00040986; WBPaper00031983

Genes expressed here: WBPaper00040986 (17):
- R144.3 (C2H2-type domain-containing protein)
- lin-26 (Transcription factor lin-26)
- zip-8 (bZIP transcription factor 8)
- cdc-5L (Cell division cycle 5-like protein)
- dhhc-10 (Palmitoyltransferase)
- sup-37 (C2H2-type domain-containing protein)
- myrf-2 (Myelin regulatory factor homolog 2, N-terminal)
- saeg-2 (Suppressor of activated egl-4 protein 2)
- die-1 (C2H2-type domain-containing protein)
- ceh-41 (Homeobox domain-containing protein)
- egl-27 (Egg-laying defective protein 27;GATA-type domain-containing protein)
- attf-4 (AT hook-containing protein attf-4)
- pbrm-1 (Bromo domain-containing protein;HMG box domain-containing protein)
- C25D7.10 (TPT domain-containing protein)
- fkh-4 (Forkhead box protein fkh-4)
- ceh-21 (Homeobox protein ceh-21)
- dsl-1 (Delta-like protein dsl-1)
